ABpraapaap
Caenorhabditis elegans, Alliance of Genome Resources curated wild-type expression

embryonic cell

Identifier: WBbt:0006373
Parent terms: is a embryonic cell

Genes expressed here (3):
- elt-6 (Transcription factor elt-6): (Nematoda Life Stage, in situ reporter) PMID:11532911
- ten-1 (EGF-like domain-containing protein;Teneurin-1;Tox-GHH domain-containing protein): (Nematoda Life Stage, in situ reporter) PMID:15936327
- egl-18 (Putative transcription factor egl-18): (Nematoda Life Stage, in situ reporter) PMID:11532911
